NONHSAG000329
Homo sapiens, miEAA, NPInter mature

microRNAs (4):
- hsa-miR-31-5p
- hsa-miR-4306
- hsa-miR-185-3p
- hsa-miR-7-2-3p
